# Spongiosis

Organism: Homo sapiens
Source: Human Phenotype Ontology gene annotations

Spongiosis refers to the increased intercellular edema in the epidermis resulting in the pulling away of the keratinocytes from their surrounding desmosomes. Histologically, the spongiotic tissue reaction pattern involves the accumulation of fluid in the intercellular spaces of the epidermis, making the desmosomes junctions more easy to appreciate. Parakeratosis forms above the areas of spongiosis. The foci of spongiosis can be microscopic to grossly identifiable clinically with vesicles or bullae.

Genes with this phenotype in their diseases (6):
- DCLRE1C (DNA cross-link repair 1C): Omenn syndrome (OMIM:603554, 2/2)
- DNM1L (dynamin 1L): encephalopathy, lethal, due to defective mitochondrial peroxisomal fission 1 (OMIM:614388, 1/1)
- IRF4 (interferon regulatory factor 4): immunodeficiency 131 (OMIM:621097, 1/1)
- RAG1 (recombination activating 1): Omenn syndrome (OMIM:603554, 2/2)
- RAG2 (recombination activating 2): Omenn syndrome (OMIM:603554, 2/2)
- SPINK5 (serine peptidase inhibitor Kazal type 5): Netherton syndrome (OMIM:256500, 6/6)

Identifier: HP:6001166
Parent terms: is a Abnormal epidermal morphology
